Organism: Gallus gallus
Source: Gene Ontology annotations
Aspect: molecular function
Evidence codes: IBA biological aspect of ancestor; IEA electronic annotation

Genes annotated directly (1):
- HYI: enables, IEA; IBA

GO term: hydroxypyruvate isomerase activity
Catalysis of the reaction: 3-hydroxypyruvate = 2-hydroxy-3-oxopropanoate.
Identifier: GO:0008903
Parent terms: is a intramolecular oxidoreductase activity, interconverting aldoses and ketoses
